Organism: Schizosaccharomyces pombe
Source: Gene Ontology annotations
Aspect: molecular function
Evidence codes: IBA biological aspect of ancestor; IDA direct assay; IEA electronic annotation; ISS sequence or structural similarity

Genes annotated directly (7):
- gpp74 (VPS74p family protein): enables, IEA; IBA
- imp2 (F-BAR domain protein Imp2): enables, IDA PMID:26776521
- rgf1 (RhoGEF family guanine nucleotide exchange factor Rgf1): enables, IDA PMID:39509469
- rng10 (protein Rng10): enables, IDA PMID:30840879
- spn2 (septin spn2): enables, IDA PMID:20123972
- spn5 (meiotic septin Spn5): enables, IDA PMID:20123972
- SPOM_SPBC887.12 (P-type ATPase): enables, ISS

GO term: phosphatidylinositol-4-phosphate binding
Binding to phosphatidylinositol-4-phosphate, a derivative of phosphatidylinositol in which the inositol ring is phosphorylated at the 4' position.
Identifier: GO:0070273
Parent terms: is a anion binding; is a phosphatidylinositol phosphate binding
